# positive regulation of maintenance of mitotic sister chromatid cohesion, centromeric

Organism: Drosophila melanogaster
Source: Gene Ontology annotations
Aspect: biological process
Evidence codes: IMP mutant phenotype

Any process that activates or increases the frequency, rate or extent of maintenance of mitotic sister chromatid cohesion in the centromeric region.

Genes annotated directly (1):
- Haspin (haspin): involved in, IMP PMID:32750047

Identifier: GO:2000720
Synonyms: positive regulation of maintenance of centromeric mitotic sister chromatin cohesion; positive regulation of maintenance of mitotic sister chromatin cohesion at centromere; positive regulation of maintenance of sister chromatin cohesion at centromere at mitosis
Parent terms: is a positive regulation of maintenance of mitotic sister chromatid cohesion; is a regulation of maintenance of mitotic sister chromatid cohesion, centromeric
Regulates: positively regulates maintenance of mitotic sister chromatid cohesion, centromeric
